Organism: Homo sapiens
Source: miEAA, NPInter precursor

microRNAs (1):
hsa-mir-26a-1

microRNA set: SFMBT1
